microRNA set: MHC class II biosynthetic process (GO:0045342)
Species: Mus musculus
Database: miEAA, GO Annotations indirect mature

microRNAs (17):
mmu-miR-466c-3p, mmu-miR-1b-5p, mmu-miR-3097-5p, mmu-miR-362-3p, mmu-miR-329-3p, mmu-miR-3097-3p, mmu-miR-466p-3p, mmu-miR-203-3p, mmu-miR-466m-3p, mmu-miR-27a-3p, mmu-miR-466o-3p, mmu-miR-466f-3p, mmu-miR-717, mmu-miR-425-5p, mmu-miR-182-5p, mmu-let-7e-5p, mmu-miR-466b-3p
